Organism: Homo sapiens
Source: ChEA3 tissue library, lung
Content: genes co-expressed with the factor in samples of this tissue

Co-expressed genes (300):
CLVS2, SNAP25, HOXD11, ELAVL4, KCNA1, AL121578.7, ZIC3, FEV, BECN2, KCNQ2, RIPPLY2, PAX3, HAPLN2, ST8SIA3, ACTR3B, RPRML, BHLHE22, KCNH8, MYO19, ARHGEF39, XRCC2, TAGLN3, ADCY1, BDP1P, STXBP5L,
BRME1, ADAM20P2, BSN, FBXO47, GRIA2, SV2B, CYP26C1, ST8SIA5, STMN2, MAGOHB, TMEM207, KCNMB2, MAPT, DDX12P, CALR3, SH3GL2, VWC2L, OR7E104P, SULT4A1, NF1P6, DLX1, OR10AE3P, USP17L16P, NLGN1, ADGRF3,
SLC6A17, DDX11, MAPK4, ABCC11, TRIM67, AC005307.3, AMBN, AKAIN1, RAD51AP1, PTCD3, USH1G, RP11-49P4.7, VAX2, IGF2BP3, AC145212.1, MYO3A, KIF4B, PITX3, MORN1, RP11-474G23.1, SYCP2L, CT62, HJURP, ST7L, RP11-798K23.3,
H2AC11, CDCA3, DBF4B, DAMA-236L13.20, LRPPRC, CTD-3145H4.1, NLRP14, TMEM74, FOXL2, UNCX, RNF182, OR4C46, H2BC13, L3MBTL1, AURKB, RP11-22B23.1, ASCL1, NUP43, TROAP, RRP7BP, RTEL1, RP11-96L14.8, ZNF594, GHRH, H3C8,
RP11-313I2.7, UGT2A1, CTXN2, DHX37, RBM15, SGO1P2, SFXN5, CTD-2619J13.1, KCNH5, UGT2A2, CTD-2139B15.1, ANKRD63, SLC8A2, NXPH1, AC006486.9, CSMD3, CCDC142, RP11-702L6.1, NKAIN2, CAMK2N2, HOXD9, ADAM22, RPS6KB2, SCG3, OR8B9P,
CCDC150, LINGO2, RBMXL2, DAP3, RP11-109L13.5, CTB-14A14.2, KCNK15, GATA4, AC023128.2, RP11-31H15.2, HTR1A, GRIN2C, SLC35D3, MAGEC1, KHDC4, CROCCP2, PRKDC, H2BC7, NOS2P1, PEX5L, DNAH14, ATXN7L2, MTCL3, ST18, UNC79,
GS1-388B5.5, MED15P1, PPFIA2, CTB-60B18.22, WDR70, H2AC3P, RAD54L, CHTF18, CLSTN2, AC105342.1, C1QL4, HOXD3, POLE, C21orf58, KCNC1, VSIG8, IQGAP3, TTLL8, TTBK1, DDN, TCHH, THADA, GBX2, RCC1, DLX2,
CARMIL3, GREB1L, RP11-132J14.3, VWA5B2, KIF5A, PMS2P4, VN1R11P, SCN8A, AF131216.1, PUS1, CIR1P2, KLF18, QRFPR, GPHN, PABPC1P13, H2BC15, DNAAF19, EZH2, LONRF2, RBM39, RP4-552O12.1, NBPF1, RP11-1081L13.3, ABCB8, FOXN4,
DDC, LIG1, ATP6V0A1, FARP2, DLGAP3, EXOSC3, ZNRF2P3, DIAPH3, AC006538.4, RP3-407E4.4, DNAJC6, NRXN1, RP5-862P8.3, AC011380.8, TEKT4P2, POLQ, RP11-560A7.1, AFG2A, UGGT2, IFT80, DNMT1, AHCYP4, PMS2, CTA-298G8.2, MAGEB1,
CCER1, SPACA1, H2AC10P, SLC26A3, MSH2, DCX, LTO1, ACAD9, INSM1, RP11-475E11.9, RP11-125A15.3, DPY19L2P1, ADRA2C, RP11-1149M3.2, BOLA2P1, PRELID3A, KCTD13, FANCA, OR5AS1, ACAD10, MELK, H2BC4, ASS1P9, CDY11P, UFSP1,
RP11-849H4.2, RNGTT, CR848007.5, RP11-274M17.1, RP11-1060J15.3, IMPG1, PDZD9, SDAD1P4, DKKL1P1, RP11-289A15.1, RBM19, RP11-112L18.1, OR6T1, RP11-726G23.12, ZNF786, RFC5, USP39, RP11-1325J9.1, MTND1P14, CHST8, PIP5K1P2, CBFA2T2, CTC-523E23.9, UBE2DNL, IGHMBP2,
OR4U1P, ENO3, NPM1P38, IGLVI-38, OR7A1P, UNC13A, RP11-745K9.2, FAM8A3P, WDR4, HTR1E, ATCAY, WWOX, RP11-378I6.2, RP11-471G13.2, KLHL1, RP11-313I2.10, RRM2, CTC-360J11.5, RP11-654F3.1, LETMD1, MYH8, OR52Z1, RP11-432M8.19, SURF6P1, LRP1B

Transcription factor: EMX1 (empty spiracles homeobox 1)
